# nucleoside phosphate metabolic process

Organism: Xenopus tropicalis
Source: Gene Ontology annotations
Aspect: biological process
Further genes annotated only to more specific terms: 306
Evidence codes: IBA biological aspect of ancestor; IEA electronic annotation

The chemical reactions and pathways involving any phosphorylated nucleoside.

Genes annotated directly (4):
- LOC100485794 (pseudouridine-metabolizing bifunctional protein C1861.05): acts upstream of or within, IEA
- nudt5 (nudix hydrolase 5): involved in, IBA
- nme2 (NME/NM23 nucleoside diphosphate kinase 2): acts upstream of or within, IEA
- kynu (kynureninase): acts upstream of or within, IEA

Identifier: GO:0006753
Synonyms: nucleoside phosphate metabolism
Parent terms: is a organophosphate metabolic process; is a nucleobase-containing small molecule metabolic process
Child terms with annotated genes: acyl-CoA metabolic process (51); nucleotide metabolic process (214); nucleoside monophosphate metabolic process (49); nucleoside diphosphate metabolic process (39); purine nucleoside triphosphate metabolic process (70); pyrimidine nucleoside triphosphate metabolic process (20); nucleotide-sugar metabolic process (27); coenzyme A metabolic process (11); nucleoside bisphosphate metabolic process (2); nucleoside phosphate catabolic process (65); nucleoside phosphate biosynthetic process (171)
